Organism: Mus musculus
Source: miEAA, miRBase Seed family mature

microRNAs (2):
mmu-miR-215-5p mmu-miR-192-5p

microRNA set: UGACCUA
